# Endothelial cell, Undefined, Uveal melanoma

Organism: Homo sapiens
Source: CellMarker 2.0
Tissue: Undefined
Condition: Uveal melanoma

Marker genes (4):
- PECAM1 (platelet and endothelial cell adhesion molecule 1): experiment (PMID 33462406)
- FLT1 (fms related receptor tyrosine kinase 1): experiment (PMID 33462406)
- CDH5 (cadherin 5): experiment (PMID 33462406)
- CD34 (CD34 molecule): experiment (PMID 33462406)

Cell Ontology: CL:0000115
Papers: Single-cell RNA sequencing reveals intratumoral heterogeneity in primary uveal melanomas and identifies HES6 as a driver of the metastatic disease. Cell death and differentiation 2021 (PMID 33462406)
